# osteosarcoma

Organism: Homo sapiens
Source: Alliance of Genome Resources disease annotations
Evidence codes: IAGP association of genotype and phenotype; IDA direct assay; IEA electronic annotation; IEP expression pattern; IGI genetic interaction; IMP mutant phenotype

A bone sarcoma that is located in bone that has material basis in cells of mesenchymal origin. It usually involves bones and less frequently extraosseous sites. It often involves the long bones (particularly distal femur, proximal tibia, and proximal humerus).

Associated genes (33):
- EZH2 (enhancer of zeste 2 polycomb repressive complex 2 subunit): implicated, IMP PMID:26265454
- MSH2 (mutS homolog 2): marker, IEP PMID:25503122
- NOB1 (NIN1 (RPN12) binding protein 1 homolog): implicated via orthology, IEA based on NOB1 (Sce)
- PRAME (PRAME nuclear receptor transcriptional regulator): marker, IEP PMID:22390931
- CBL (Cbl proto-oncogene): marker, IEP PMID:22623369
- PTPRB (protein tyrosine phosphatase receptor type B): marker, IEP PMID:31829261
- HSD17B10 (hydroxysteroid 17-beta dehydrogenase 10): marker, IEP PMID:19449377
- DDR1 (discoidin domain receptor tyrosine kinase 1): marker, IEP PMID:29039472 | implicated, IMP PMID:29039472
- BRCA2 (BRCA2 DNA repair associated): implicated via orthology, IEA based on Brca2 (Rno)
- ALPP (alkaline phosphatase, placental): implicated via orthology, IEA based on PHO8 (Sce)
- MSH6 (mutS homolog 6): marker, IEP PMID:25503122
- CXCR4 (C-X-C motif chemokine receptor 4): implicated, IMP PMID:31571016
- CDC5L (cell division cycle 5 like): implicated, IAGP PMID:18567798
- IL3 (interleukin 3): implicated via orthology, IEA based on Il3 (Rno)
- E2F1 (E2F transcription factor 1): marker, IEP PMID:29039472 | implicated, IMP PMID:29039472
- ALPL (alkaline phosphatase, biomineralization associated): implicated via orthology, IEA based on PHO8 (Sce)
- EFEMP2 (EGF-like fibulin extracellular matrix protein 2): implicated, IMP PMID:28339091
- ALPG (alkaline phosphatase, germ cell): implicated via orthology, IEA based on PHO8 (Sce)
- MIR624 (microRNA 624): marker, IEP PMID:31829261 | implicated, IGI PMID:31829261
- MTHFR (methylenetetrahydrofolate reductase): implicated, IAGP PMID:19159907
- GSTM3 (glutathione S-transferase mu 3): implicated, IAGP PMID:20577141
- TP53 (tumor protein p53): implicated via orthology, IEA based on Tp53 (Rno), Trp53 (Mmu) | implicated, IAGP
- CITED2 (Cbp/p300 interacting transactivator with ED-rich tail 2): implicated via orthology, IEA based on Cited2 (Rno)
- EGR1 (early growth response 1): marker, IEP PMID:21283769
- RB1 (RB transcriptional corepressor 1): implicated, IAGP
- MIR494 (microRNA 494): implicated, IMP PMID:35117781 | marker, IEP PMID:35117781
- SERPINF1 (serpin family F member 1): implicated, IDA PMID:17458711; IMP PMID:17479108
- ERCC1 (ERCC excision repair 1, endonuclease non-catalytic subunit): implicated, IAGP PMID:23098477
- LZIC (leucine zipper and CTNNBIP1 domain containing): marker via orthology, IEA based on Lzic (Rno)
- PTH (parathyroid hormone): implicated, IDA PMID:22688001
- AKAP12 (A-kinase anchoring protein 12): marker via orthology, IEA based on Akap12 (Rno)
- CHEK2 (checkpoint kinase 2): implicated, IAGP
- ALPI (alkaline phosphatase, intestinal): implicated via orthology, IEA based on PHO8 (Sce)

Further genes annotated to more specific terms (1):
CCNG1

Identifier: DOID:3347
Synonyms: OSRC; OSTEOBLASTIC OSTEOSARCOMA; osteogenic sarcoma; osteogenic sarcomas; osteoid sarcoma; osteosarcomas
Parent terms: is a bone sarcoma; is a Bone Tissue Neoplasms
Child terms with annotated genes: localized osteosarcoma (1); bone osteosarcoma (1)
